# TG(22:1(13Z)/20:4(8Z,11Z,14Z,17Z)/22:5(7Z,10Z,13Z,16Z,19Z))

Organism: Homo sapiens
Source: Harmonizome dataset HMDB Metabolites of Enzymes
Set type: metabolite
Association: protein-metabolite associations by manual literature curation
Measurement: association by literature curation

Genes (34):
APOA1, APOA4, APOA5, APOB, APOC3, APOE, CD36, CEL, CES1, CETP, CPT1A, CPT1B, CPT2, DGAT1, DGAT2, LIPA, LIPC, LIPE, LIPF, LIPG, LPL, MGLL, MOGAT1, MOGAT2, MOGAT3,
MTTP, P4HB, PLB1, PNLIP, PNLIPRP1, PNLIPRP2, PNPLA3, PNPLA4, SLC27A1

Link: http://www.hmdb.ca/metabolites/HMDB51847
